Organism: Homo sapiens
Source: Human Phenotype Ontology gene annotations

Genes with this phenotype in their diseases (1):
- TLL1 (tolloid like 1): Atrial septal defect, ostium primum type (ORPHA:99106, frequent)

Phenotype: Fixed splitting of the second heart sound
Lack of variation in the splitting between the two components of the second heart sound with respiration. Normally, the aortic valve closure (A2) is followed by the pulmonic valve closure (P2) but the A2-P2 interval increases with inspiration and decreases with expiration.
Identifier: HP:0031662
Synonyms: Fixed splitting of S2
Parent terms: is a Abnormal second heart sound
